Stage 4S neuroblastoma
Homo sapiens, DisGeNET, all sources

UMLS: C1135161
Class: Neoplastic Process

Score 0.1 to 0.3 (1):
MYCN

Score below 0.1, mostly text-mined (44):
- TH (tyrosine hydroxylase)
- IL10 (interleukin 10)
- ARG1 (arginase 1)
- CCND1 (cyclin D1)
- BCL2 (BCL2 apoptosis regulator)
- CASP8 (caspase 8)
- DCC (DCC netrin 1 receptor)
- DCX (doublecortin)
- DDC (dopa decarboxylase)
- ATN1 (atrophin 1)
- LPAR1 (lysophosphatidic acid receptor 1)
- ELAVL4 (ELAV like RNA binding protein 4)
- GZMB (granzyme B)
- HK2 (hexokinase 2)
- IL6 (interleukin 6)
- L1CAM (L1 cell adhesion molecule)
- MCL1 (MCL1 apoptosis regulator, BCL2 family member)
- KMT2A (lysine methyltransferase 2A)
- NBL1 (NBL1, DAN family BMP antagonist)
- NF1 (neurofibromin 1)
- PPT1 (palmitoyl-protein thioesterase 1)
- CXCL12 (C-X-C motif chemokine ligand 12)
- SST (somatostatin)
- TAC1 (tachykinin precursor 1)
- VEGFA (vascular endothelial growth factor A)
- EVI5 (ecotropic viral integration site 5)
- ST8SIA2 (ST8 alpha-N-acetyl-neuraminide alpha-2,8-sialyltransferase 2)
- STC2 (stanniocalcin 2)
- CD163 (CD163 molecule)
- EFS (embryonal Fyn-associated substrate)
- PAICS (phosphoribosylaminoimidazole carboxylase and phosphoribosylaminoimidazolesuccinocarboxamide synthase)
- MTHFD2 (methylenetetrahydrofolate dehydrogenase (NADP+ dependent) 2, methenyltetrahydrofolate cyclohydrolase)
- TBC1D1 (TBC1 domain family member 1)
- PYCARD (PYD and CARD domain containing)
- IL22 (interleukin 22)
- FOXP3 (forkhead box P3)
- HDAC8 (histone deacetylase 8)
- CHPT1 (choline phosphotransferase 1)
- IL21 (interleukin 21)
- TINAGL1 (tubulointerstitial nephritis antigen like 1)
- HAND2-AS1 (HAND2 antisense RNA 1)
- DHDDS (dehydrodolichyl diphosphate synthase subunit)
- GPC2 (glypican 2)
- MICOS10-NBL1 (MICOS10-NBL1 readthrough)
